early endosome (GO:0005769)
Caenorhabditis elegans, WormEnrichr library GO Cellular Component AutoRIF

Set type: genes linked to the term through PubMed papers that mention both

Genes (127):
aak-1, aak-2, arf-6, arl-8, blos-1, blos-2, blos-8, blos-9, C27B7.7, cccp-1, ccpp-1, cdc-42, ced-1, ced-2, ced-5, cil-7, cnb-1, cup-5, daf-16, daf-28, daf-4, daf-7, dlk-1, dma-1, dnc-5,
dnc-6, dylt-1, dyrb-1, egl-3, ehbp-1, ehs-1, eipr-1, ess-2, exc-4, exc-7, exc-9, exoc-8, F21D5.3, F35A5.8, fath-1, flcn-1, fpn-1.1, gck-1, glo-1, glr-1, hal-3, hgrs-1, hlh-30, hpo-30, inx-10,
inx-8, itsn-1, kri-1, kxd-1, lgg-1, lgg-2, lig-4, lin-14, lov-1, lrk-1, lrp-1, lyst-1, mec-12, mfsd-6, mig-14, mrck-1, nekl-2, nekl-3, nhx-2, nhx-5, ogt-1, par-6, pbo-1, pbo-4, pkc-3,
pkd-2, rab-10, rab-35, rab-5, rab-6.1, rab-6.2, rab-7, ral-1, rei-1, rme-1, rme-4, rme-6, rme-8, rpm-1, sam-4, sand-1, scav-3, sdpn-1, sec-8, sep-1, sma-6, snap-29, snb-1, snpn-1, snt-1,
snx-1, snx-3, spp-10, supr-1, syd-1, syd-2, syx-4, tba-6, tbc-10, tbc-2, tgn-38, toca-1, toca-2, ttll-11, unc-23, unc-26, unc-31, unc-41, unc-57, unc-59, unc-64, unc-75, vps-33.1, vps-33.2, vps-35,
vps-39, wve-1
